microRNA set: negative regulation of cellular amino acid metabolic process (GO:0045763)
Species: Homo sapiens
Database: miEAA, GO Annotations indirect mature

microRNAs (33):
hsa-miR-103a-3p, hsa-miR-10a-5p, hsa-miR-125b-5p, hsa-miR-1827, hsa-miR-3190-5p, hsa-miR-3675-3p, hsa-miR-3926, hsa-miR-3929, hsa-miR-4478, hsa-miR-4649-3p, hsa-miR-4684-5p, hsa-miR-4722-5p, hsa-miR-4768-3p, hsa-miR-485-5p, hsa-miR-548s, hsa-miR-564, hsa-miR-5690, hsa-miR-615-3p, hsa-miR-665, hsa-miR-6720-3p, hsa-miR-6746-5p, hsa-miR-6771-3p, hsa-miR-6771-5p, hsa-miR-6808-5p, hsa-miR-6849-3p,
hsa-miR-6884-5p, hsa-miR-6893-5p, hsa-miR-7-5p, hsa-miR-7160-5p, hsa-miR-7977, hsa-miR-891a-3p, hsa-miR-92b-3p, hsa-miR-940
